GO term: spindle organization
Species: Canis lupus familiaris
Database: Gene Ontology annotations
Description: A process that is carried out at the cellular level which results in the assembly, arrangement of constituent parts, or disassembly of the spindle, the array of microtubules and associated molecules that forms between opposite poles of a eukaryotic cell during DNA segregation and serves to move the duplicated chromosomes apart.
Identifier: GO:0007051
Synonyms: spindle organisation
Parent terms: is a microtubule cytoskeleton organization; is a cell cycle process
Child terms with annotated genes: meiotic spindle organization (10); mitotic spindle organization (85); astral microtubule organization (7); spindle assembly (71); spindle disassembly (3); spindle elongation (15)
Aspect: biological process
Evidence codes: IBA biological aspect of ancestor; IEA electronic annotation

Genes annotated directly (2):
- ASPM (assembly factor for spindle microtubules): involved in, IBA; IEA
- AUNIP (aurora kinase A and ninein interacting protein): involved in, IBA; IEA

Genes annotated directly: involved in, IEA (9):
CEP72 CHD3 CKAP5 KIZ RGS14 SPAG5 SPATA17 TRIM36 UVRAG

Further genes annotated to more specific terms (122):
- CHEK2 (checkpoint kinase 2)
- UHRF1 (ubiquitin like with PHD and ring finger domains 1)
- STIL (STIL centriolar assembly protein)
- A0A8I3MRE1
- NUF2 (NUF2 component of NDC80 kinetochore complex)
- PLK3 (polo like kinase 3)
- TUBGCP6 (tubulin gamma complex component 6)
- SMC1A (structural maintenance of chromosomes 1A)
- A0A8I3MHE3
- ABRAXAS2 (abraxas 2, BRISC complex subunit)
- HAUS6 (HAUS augmin like complex subunit 6)
- INCENP (inner centromere protein)
- TACC2 (transforming acidic coiled-coil containing protein 2)
- KIF22 (kinesin family member 22)
- MAP1S (microtubule associated protein 1S)
- HAUS1 (HAUS augmin like complex subunit 1)
- LOC100684434 (aurora kinase A-like)
- KIF12 (kinesin family member 12)
- INO80 (INO80 complex ATPase subunit)
- STAG2 (STAG2 cohesin complex component)
- LOC100682736 (microtubule-associated protein RP/EB family member 1-like)
- DLG1 (discs large MAGUK scaffold protein 1)
- HDAC3 (histone deacetylase 3)
- AFG2B (AFG2 AAA ATPase homolog B)
- EFHC1 (EF-hand domain containing 1)
- AFMID (arylformamidase)
- KIF23 (kinesin family member 23)
- RPS3 (ribosomal protein S3)
- A0A8I3NQY1
- MISP (mitotic spindle positioning)
- NCOR1 (nuclear receptor corepressor 1)
- LOC102152698 (microtubule-associated protein RP/EB family member 1-like)
- SPAST (spastin)
- PTPA (protein phosphatase 2 phosphatase activator)
- MAP10 (microtubule associated protein 10)
- KASH5 (KASH domain containing 5)
- MAPRE3 (microtubule associated protein RP/EB family member 3)
- PRICKLE1 (prickle planar cell polarity protein 1)
- KIF7 (kinesin family member 7)
- SEH1L (SEH1 like nucleoporin)
- HAUS8 (HAUS augmin like complex subunit 8)
- DLGAP5 (DLG associated protein 5)
- CENPH (centromere protein H)
- KIF4A (kinesin family member 4A)
- HAUS5 (HAUS augmin like complex subunit 5)
- KIF27 (kinesin family member 27)
- FAM110A (family with sequence similarity 110 member A)
- AURKA (aurora kinase A)
- LOC100687713 (BUB3-interacting and GLEBS motif-containing protein ZNF207)
- NDC80 (NDC80 kinetochore complex component)
- PPP2R1B (protein phosphatase 2 scaffold subunit Abeta)
- DYNC1H1 (dynein cytoplasmic 1 heavy chain 1)
- MOS (MOS proto-oncogene, serine/threonine kinase)
- EML1 (EMAP like 1)
- CCDC61 (coiled-coil domain containing 61)
- KIF21A (kinesin family member 21A)
- HAUS7 (HAUS augmin like complex subunit 7)
- SMC3 (structural maintenance of chromosomes 3)
- KIF3B (kinesin family member 3B)
- PLK5 (polo like kinase 5 (inactive))
- CLASP2 (cytoplasmic linker associated protein 2)
- WRAP73 (WD repeat containing, antisense to TP73)
- WASHC5 (WASH complex subunit 5)
- SAC3D1 (SAC3 domain containing 1)
- KIF21B (kinesin family member 21B)
- KATNAL2 (katanin catalytic subunit A1 like 2)
- TBCE (tubulin folding cofactor E)
- MAPRE1 (microtubule associated protein RP/EB family member 1)
- TUBGCP2 (tubulin gamma complex component 2)
- KIF20B (kinesin family member 20B)
- TUBGCP3 (tubulin gamma complex component 3)
- AAAS (aladin WD repeat nucleoporin)
- PLK2 (polo like kinase 2)
- LZTS2 (leucine zipper tumor suppressor 2)
- KIF11 (kinesin family member 11)
- KIF20A (kinesin family member 20A)
- VCP (valosin containing protein)
- RAB11A (RAB11A, member RAS oncogene family)
- CENPE (centromere protein E)
- CEP126 (centrosomal protein 126)
- PRC1 (protein regulator of cytokinesis 1)
- ARHGEF10 (Rho guanine nucleotide exchange factor 10)
- MAP9 (microtubule associated protein 9)
- AURKB (aurora kinase B)
- WDR62 (WD repeat domain 62)
- TUBG1 (tubulin, gamma 1)
- NUMA1 (nuclear mitotic apparatus protein 1)
- EZR (ezrin)
- TUBGCP5 (tubulin gamma complex component 5)
- CFAP100 (cilia and flagella associated protein 100)
- DCTN6 (dynactin subunit 6)
- PLK1 (polo like kinase 1)
- TACC3 (transforming acidic coiled-coil containing protein 3)
- ZNF207 (zinc finger protein 207)
- CEP57 (centrosomal protein 57)
- CCDC66 (coiled-coil domain containing 66)
- ABRAXAS1 (abraxas 1, BRCA1 A complex subunit)
- RACGAP1 (Rac GTPase activating protein 1)
- TUBGCP4 (tubulin gamma complex component 4)
- NEK2 (NIMA related kinase 2)
- PTEN (phosphatase and tensin homolog)
- HAUS2 (HAUS augmin like complex subunit 2)
- AURKC (aurora kinase C)
- MZT1 (mitotic spindle organizing protein 1)
- TACC1 (transforming acidic coiled-coil containing protein 1)
- A0A8I3S0P8
- CLASP1 (cytoplasmic linker associated protein 1)
- DDB1 (damage specific DNA binding protein 1)
- PIBF1 (progesterone immunomodulatory binding factor 1)
- A0A8I3P3I5
- ILK (integrin linked kinase)
- TUBG2
- KIFC1 (kinesin family member C1)
- SPC25 (SPC25 component of NDC80 kinetochore complex)
- BIRC5 (baculoviral IAP repeat containing 5)
- DCAF13 (DDB1 and CUL4 associated factor 13)
- SPICE1 (spindle and centriole associated protein 1)
- LOC119867156 (aurora kinase B-like)
- NUDC (nuclear distribution C, dynein complex regulator)
- A0A8I3NPG2
- TPX2 (TPX2 microtubule nucleation factor)
- PCNT (pericentrin)
